Organism: Homo sapiens
Source: KEA3, GTEx.coexp library
Content: genes co-expressed with the kinase across GTEx samples

Co-expressed genes (300):
AAK1, ACTL6B, ACTR3B, ACVR1B, ADAM23, ADCY1, ADD2, AGBL4, AMIGO1, ANKRD34C-AS1, ARHGAP32, ARHGAP44, ARHGEF4, ATCAY, ATP13A2, ATP1A3, ATP1B1, ATP2B2, ATP2B3, ATP6V0A1, ATP6V0C, ATP6V1A, ATP6V1B2, ATP6V1D, ATP6V1H,
ATXN7L3, B3GNT4, BCL7A, BSN, BTBD9, BTRC, C11orf87, C1QL3, C2CD2L, C6orf136, CABP1, CACNA2D3, CACNG3, CADPS, CALM1, CALM3, CAMK1D, CAMK2A, CAMKK1, CBLN2, CCK, CCSAP, CDH9, CDK5R1, CDK5R2,
CDS1, CELF4, CELSR2, CEP170B, CHN1, CHRNB2, CKMT1A, CLCN3, CLEC2L, CLSTN1, CLVS1, COL26A1, CPEB3, CRACDL, CREG2, CSMD1, CTXN2, DAGLA, DBNDD1, DGKZ, DIRAS1, DLG3, DLGAP1, DLGAP1-AS4, DLGAP2,
DNAJC5, DNM1, DOP1B, DPF1, EEF1A2, EIF4E1B, ELAVL4, ELMOD1, ENC1, EPHX4, ERC2, FAIM2, FAM120A2P, FAM163B, FAM171A2, FAM234B, FBXL18, FBXO34, FBXO41, FBXW7, FRMPD4, FSTL4, GABBR2, GABRA1, GABRB2,
GABRB3, GABRG2, GDAP1L1, GDPD1, GLRB, GNG3, GPR22, GPR61, GPRIN1, GRIA2, GRIN1, GRIN2A, GRIN2B, GRM5, GSK3A, GSK3B, HAPLN4, HCN1, HECW1, HOMER1, HPCAL4, HTR3B, HTR5A, HTR5A-AS1, INA,
IQSEC2, ITPKA, KCNC2, KCNIP4, KCNJ4, KCNK1, KCNS1, KCNV1, KCTD1, KCTD16, KIAA0319, KIAA0513, KIAA1549L, KIF21A, KIF3C, KIF5A, KIFC2, LCMT1, LHFPL4, LIN7B, LINC00507, LINC01007, LINC01123, LINC01963, LINC02389,
LINGO1, LMBRD2, LRATD1, LRFN2, LRRC4, LRRTM3, LYNX1, MAGEE1, MANEAL, MAP1A, MAP2K4, MAP3K9, MAP7D2, MAPK9, MAPRE3, MAPT, MCHR2, MGAT5B, MIR124-2HG, MIR600HG, MISP3, MLLT11, MOAP1, MYO5A, MYPOP,
MYT1L, NAP1L2, NAPB, NCEH1, NDFIP2, NECAP1, NEDD4L, NELL1, NELL2, NEURL1, NGEF, NLK, NMNAT2, NOS1AP, NPAS2, NPM2, NRGN, NSF, OLFM3, OPCML, OR14I1, OSBPL2, OTUB1, PACSIN1, PAK1,
PAK6, PCDHGC5, PDPK1, PDXP, PEX11B, PGAP4, PGBD5, PHF24, PHYHIP, PI4KA, PIK3CB, PPFIA3, PPP2CA, PPP3R1, PRKAR1B, PRKCE, PRKCZ, PRMT8, PTGES2, PTPRD-DT, PTPRN2, PTPRT, R3HDM1, RAB15, RAB3A,
RAB40C, RAB6B, RAP1GAP2, RBFOX1, RELL2, REPS2, RGS4, RGS7, RIMKLA, RIMS3, RMND5A, RNF187, RPH3A, RTN1, RTN3, RUNDC1, SAMD12, SCAMP5, SCN2B, SCN3B, SELENOI, SEPTIN5, SHROOM2, SLC12A5, SLC17A7,
SLC25A22, SLC35F3, SLC4A10, SLC6A17, SNAP91, SNCB, SOWAHB, SPATA2, SPTBN2, SREBF2, STAU2, STX1A, SULT4A1, SV2B, SVOP, SYN1, SYN2, SYNJ1, SYP, SYT1, SYT13, SYT3, TAGLN3, TBC1D30, TBR1,
TESPA1, TMEM132D, TMEM132E-DT, TMEM178B, TMEM63B, TOLLIP, TPD52, TPRG1L, TSPYL1, TTC19, UBE2O, UBE2QL1, UNC13A, UNC5A, VPS26B, VSNL1, VSTM2A, VSTM2A-OT1, WDR47, WIPF2, WSB2, YWHAG, ZC3H8, ZNF365, ZNF554

Kinase: LMTK2 (lemur tail kinase 2)
